# PEG10 (paternally expressed 10)

Organism: Homo sapiens
Source: TFLink, small- and large-scale evidence

Targets (1):
- ALDOA (aldolase, fructose-bisphosphate A)
